Reticular pattern on pulmonary HRCT
Homo sapiens, DisGeNET, all sources

UMLS: C4476748
Class: Finding

Score 0.1 to 0.3 (14):
ABCA3, DSP, PARN, SFTPC, TERC, TERT, FAM13A, ATP11A, RTEL1, STN1, DPP9, SFTPA1, MUC5B, SFTPA2
